Organism: Homo sapiens
Source: DSigDB
Evidence: text mining of abstracts

Genes named with it (6):
- SNAP25 (synaptosome associated protein 25): PMID 22573204, 20308804, 24078218, 25020808, 23364426
- SLC4A1 (solute carrier family 4 member 1 (Diego blood group)): PMID 21682854, 20958917, 22687675, 23087754, 21832955, 22629446
- CP (ceruloplasmin): PMID 24577547, 22104638, 24107488, 22055589, 22169274, 20967755
- TP53 (tumor protein p53): PMID 20185936, 23727371, 22843330, 20674559, 20674559
- SLC7A1 (solute carrier family 7 member 1): PMID 23196716, 23832421, 20102575, 23882197, 24368744
- CSF2RA (colony stimulating factor 2 receptor subunit alpha): PMID 21088673, 24531539, 24078218, 25020808, 23364426, 20852051

Compound: D-Penicillamine
